Organism: Homo sapiens
Source: DISEASES (Jensen lab), knowledge channel; confidence from 1 to 5

Genes annotated directly (2):
- ACTG1 (actin gamma 1): confidence 5, MedlinePlus
- ACTB (actin beta): confidence 5, MedlinePlus

Term: Baraitser-Winter syndrome
A syndrome characterized by distinctive facial features including hypertelorism, large eyelid openings, ptosis, high-arched eyebrows, a broad nasal bridge and tip of the nose, a long space between the nose and the upper lip, full cheeks and a pointed chin; structural abnormalities of the brain might also be present.
Identifier: DOID:0060229
Synonyms: cerebrofrontofacial syndrome; cerebrooculofacial lymphatic syndrome; COFLS; Fryns-Aftimos syndrome; mental retardation with epilepsy and characteristic facies; pachygyria, mental retardation, epilepsy, and characteristic facies
Parent terms: is a lissencephaly; is a ptosis; is a intellectual disability; is a coloboma; is a epilepsy; is a syndrome; is a Facies; is a Multiple Abnormalities; is a Craniofacial Abnormalities
